# Nicotine Dependence

Organism: Homo sapiens
Source: Harmonizome dataset DisGeNET Gene-Disease Associations
Set type: disease
Association: gene-disease associations curated from genetic association studies
Measurement: genetic association by data aggregation from genome-wide association and other genetic association studies

Genes (162):
ACE, ACHE, ACTB, ADH1B, ADH1C, ADH7, AHR, AKR1A1, AKR1B10, ALDH2, ANAPC1, ANKK1, APBB1, APP, ARHGEF7, ARRB1, ARRB2, ARSD, ASCC1, BDNF, CACNA2D3, CAD, CAMK4, CARTPT, CCAR1,
CCK, CD200R1, CD40, CHAT, CHRFAM7A, CHRM1, CHRM2, CHRNA1, CHRNA10, CHRNA2, CHRNA3, CHRNA4, CHRNA5, CHRNA6, CHRNA7, CHRNA9, CHRNB1, CHRNB2, CHRNB3, CHRNB4, CHRND, CHRNG, CLPTM1L, CNR1, COMT,
CPD, CRH, CRHR1, CRP, CSMD1, CXCL8, CYP2A13, CYP2A6, CYP2B6, CYP2E1, CYP3A5, DBH, DDC, DLG4, DNM1, DNMT3B, DRD1, DRD2, DRD3, DRD4, DRD5, EGLN2, ERBB4, F2R, FAAH,
FMO1, FMO3, FN1, FRMD4A, FTCD, GABARAP, GABBR1, GABBR2, GABRA2, GABRA4, GABRE, GAL, GALR1, GM2A, GRIA4, GRIK2, GRIN3A, GRM2, GRM5, GRM7, GSTM1, GSTT1, HCRT, HCRTR2, HINT1,
HPGDS, HTR2A, HTR3A, HTR3B, IKBKB, IL1B, IL6, KANK1, KCNJ6, KMO, LCP1, LINC02210-CRHR1, LYSMD3, MAOA, NAAA, NCAM1, NF2, NFKB1, NPY2R, NR3C1, NR4A3, NRG3, NRXN1, NRXN3, NTRK2,
OPRK1, OPRM1, OR2AG1, PLA2G1B, PLA2G6, PLEKHG1, PLG, PNPLA2, PON1, PPARA, PPP1R1B, PTEN, RAPGEF3, RAPGEF4, RGS2, RHOA, RPTOR, SAGE1, SEMA6A, SHC3, SLC18A2, SLC6A3, SLC6A4, SLCO3A1, TAAR1,
TAC1, TAS2R16, TAS2R38, TBPL1, TCF7L2, TH, TPH1, TPH2, TTC12, TYRP1, WASF1, ZCCHC14

Link: https://www.disgenet.org/browser/0/1/0/C0028043
